positive regulation of gonad development
Caenorhabditis elegans, Gene Ontology annotations

Any process that activates or increases the frequency, rate or extent of gonad development.

Identifier: GO:1905941
Synonyms: positive regulation of gonadogenesis; up regulation of gonad development; up regulation of gonadogenesis; up-regulation of gonad development; up-regulation of gonadogenesis; upregulation of gonad development
Parent terms: is a positive regulation of developmental process; is a positive regulation of multicellular organismal process; is a regulation of gonad development; is a positive regulation of reproductive process
Regulates: positively regulates gonad development
Child terms with annotated genes: positive regulation of female gonad development (2)
Aspect: biological process
Evidence codes: IEA electronic annotation; IGI genetic interaction; IMP mutant phenotype

Genes annotated directly (7):
- cnnm-1 (Metal transporter cnnm-1): involved in, IGI with cnnm-3 PMID:27564576; IGI with cnnm-3, cnnm-5, cnnm-4, cnnm-2 PMID:27564576; IEA
- cnnm-2 (Metal transporter cnnm-2): involved in, IGI with cnnm-3 PMID:27564576; IGI with cnnm-3, cnnm-1, cnnm-5, cnnm-4 PMID:27564576; IEA
- cnnm-3 (Metal transporter cnnm-3): involved in, IGI with cnnm-1 PMID:27564576; IGI with cnnm-1, cnnm-5, cnnm-4, cnnm-2 PMID:27564576; IGI with cnnm-2 PMID:27564576; IEA
- cnnm-4 (Metal transporter cnnm-4): involved in, IGI with cnnm-3, cnnm-1, cnnm-5, cnnm-2 PMID:27564576; IEA
- cnnm-5 (Metal transporter cnnm-5): involved in, IGI with cnnm-3, cnnm-1, cnnm-4, cnnm-2 PMID:27564576; IEA
- pab-1 (Polyadenylate-binding protein): involved in, IMP PMID:15342467
- svh-1 (Serine protease svh-1): involved in, IMP PMID:25464847

Further genes annotated to more specific terms (2):
atx-2, gld-1
